Neoplasms
Homo sapiens, Comparative Toxicogenomics Database

Identifier: MESH:D009369

Marker or mechanism genes (59):
- MYC (MYC proto-oncogene, bHLH transcription factor): PMID 11559025
- CSF1R (colony stimulating factor 1 receptor): PMID 1390197
- PLEKHS1 (pleckstrin homology domain containing S1): PMID 25261935
- BIRC6 (baculoviral IAP repeat containing 6): PMID 18239605
- GPR55 (G protein-coupled receptor 55): PMID 27423937
- KDM6A (lysine demethylase 6A): PMID 19330029
- GLP1R (glucagon like peptide 1 receptor): PMID 23471186
- NACC1 (nucleus accumbens associated 1): PMID 31101655
- PTGS2 (prostaglandin-endoperoxide synthase 2): PMID 20155627
- GSTT1 (glutathione S-transferase theta 1): PMID 25325283
- NOS3 (nitric oxide synthase 3): PMID 18344980
- SNORD50B (small nucleolar RNA, C/D box 50B): PMID 26595770
- VEGFA (vascular endothelial growth factor A): PMID 18494554
- DLC1 (DLC1 Rho GTPase activating protein): PMID 21455586
- EPHA2 (EPH receptor A2): PMID 21479221
- IL1B (interleukin 1 beta): PMID 22467534
- ENOX2 (ecto-NOX disulfide-thiol exchanger 2): PMID 20518072
- GPX3 (glutathione peroxidase 3): PMID 21684681
- NQO1 (NAD(P)H quinone dehydrogenase 1): PMID 8375015
- KRAS (KRas proto-oncogene, GTPase): PMID 10673434, 26595770
- A: PMID 1473152
- HMGA2 (high mobility group AT-hook 2): PMID 18413806
- ABCB1 (ATP binding cassette subfamily B member 1): PMID 22269388
- TRPV1 (transient receptor potential cation channel subfamily V member 1): PMID 21349818
- PLAUR (plasminogen activator, urokinase receptor): PMID 22261521
- APOBEC3B (apolipoprotein B mRNA editing enzyme catalytic subunit 3B): PMID 26258849
- FASN (fatty acid synthase): PMID 20373869
- PPT1 (palmitoyl-protein thioesterase 1): PMID 30442709
- MARVELD1 (MARVEL domain containing 1): PMID 31205918
- ARHGAP45 (Rho GTPase activating protein 45): PMID 19096014
- PPARA (peroxisome proliferator activated receptor alpha): PMID 17405874
- GSTO1 (glutathione S-transferase omega 1): PMID 21899313
- LIN28B (lin-28 RNA binding posttranscriptional regulator B): PMID 19483683
- HCK (HCK proto-oncogene, Src family tyrosine kinase): PMID 33617879
- KCNH2 (potassium voltage-gated channel subfamily H member 2): PMID 24830940
- YY1 (YY1 transcription factor): PMID 22467534
- ERCC1 (ERCC excision repair 1, endonuclease non-catalytic subunit): PMID 23203453
- ATF2 (activating transcription factor 2): PMID 23591579
- SNORD50A (small nucleolar RNA, C/D box 50A): PMID 26595770
- ID1 (inhibitor of DNA binding 1): PMID 16966095
- TOP1 (DNA topoisomerase I): PMID 11598410
- MIR129-2 (microRNA 129-2): PMID 29212414
- OCLN (occludin): PMID 16982755
- MSLN (mesothelin): PMID 23277285
- ATM (ATM serine/threonine kinase): PMID 21177254
- LIN28A (lin-28 RNA binding posttranscriptional regulator A): PMID 19483683
- E2F1 (E2F transcription factor 1): PMID 29464002
- SKP2 (S-phase kinase associated protein 2): PMID 18451165
- HSF1 (heat shock transcription factor 1): PMID 22885793
- NCEH1 (neutral cholesterol ester hydrolase 1): PMID 32171938
- TERT (telomerase reverse transcriptase): PMID 25261935
- NAT1 (N-acetyltransferase 1): PMID 11505221
- WDR74 (WD repeat domain 74): PMID 25261935
- APOBEC3A (apolipoprotein B mRNA editing enzyme catalytic subunit 3A): PMID 26258849
- VDR (vitamin D receptor): PMID 10389917
- SOD2 (superoxide dismutase 2): PMID 11165872, 11278550, 11853549, 12032862, 17632733
- CITED2 (Cbp/p300 interacting transactivator with ED-rich tail 2): PMID 21660965
- AHR (aryl hydrocarbon receptor): PMID 22037238
- CDKN2A (cyclin dependent kinase inhibitor 2A): PMID 11544531, 19223589

Therapeutic target genes (15):
- AKR1B10 (aldo-keto reductase family 1 member B10): PMID 17329238
- BRCA1 (BRCA1 DNA repair associated): PMID 15520196
- CAPN1 (calpain 1): PMID 19266085
- CAT (catalase): PMID 21854796
- DNAJC10 (DnaJ heat shock protein family (Hsp40) member C10): PMID 17353921
- IL18 (interleukin 18): PMID 21273262
- IL2 (interleukin 2): PMID 12579325
- LCN2 (lipocalin 2): PMID 17114340
- LTF (lactotransferrin): PMID 16640825
- PDIA3 (protein disulfide isomerase family A member 3): PMID 17353921
- SLC5A5 (solute carrier family 5 member 5): PMID 15522214
- SOD2 (superoxide dismutase 2): PMID 11165872, 11278550, 11853549, 12032862, 17632733
- SRF (serum response factor): PMID 17116645
- SST (somatostatin): PMID 21692635
- TNFRSF10A (TNF receptor superfamily member 10a): PMID 19652058
